Organism: Xenopus laevis
Source: Alliance of Genome Resources disease annotations
Evidence codes: IEA electronic annotation

Associated genes (2):
- tp63.L (tumor protein p63 L homeolog): implicated via orthology, IEA based on TP63 (Hsa)
- tp63.S (tumor protein p63 S homeolog): implicated via orthology, IEA based on TP63 (Hsa)

Disease: ectrodactyly, ectodermal dysplasia, and cleft lip-palate syndrome 3
An EEC syndrome characterized by autosomal dominant inheritance of absence of the central parts of the hands and feet, resulting in split-hand/foot malformation, ectodermal dysplasia, and cleft lip with or without cleft palate that has material basis in heterozygous mutation in the TP63 gene on chromosome 3q28.
Identifier: DOID:0060783
Synonyms: EEC3; EEC Syndrome 3
Parent terms: is a EEC syndrome; is a Congenital Foot Deformities; is a Congenital Hand Deformities
